Organism: Homo sapiens
Source: Harmonizome dataset GeneSigDB Published Gene Signatures
Set type: PubMedID
Association: gene-PubMedID associations by PubMedID of publication reporting gene signature
Measurement: association by data aggregation

Genes (238):
SNRNP27, GOLGA3, CDC20, RGS5, GSDMD, AP3B1, PLAU, TMPO, CSNK2B, ANAPC7, COX8A, CALD1, DEDD2, PYCR1, LHFPL2, DDX39A, NECTIN1, EPB41L2, EPHA4, NHS, CYP2S1, SLC2A1, H2BC21, STMN1, KIF2C,
GALNT6, TRIB2, NQO1, PSCA, ZCCHC2, HECA, HPCAL1, S100P, SMC4, UQCRB, CNNM4, PI3, SPARC, AHNAK2, TSPAN14, CEP55, OLFM4, PLEK2, CLEC14A, MUC13, GATA3, MED23, GALNT2, HMGA2, ADM,
SRD5A1, PIM1, SLC12A2, VRK2, CYCS, MBOAT2, ASAP1, PPIC, USB1, ANLN, BICDL1, ISLR, LCP1, SLC33A2, EFEMP2, SEC23A, CKS2, TRIM29, RCVRN, CHMP1A, PPIG, UFL1, HYOU1, RPL39L, REG4,
PRKAR1B, ATP2B4, PCLAF, FBF1, SCD, FOXM1, PTBP1, IL1R2, MICAL2, PCDH1, OAT, HOXB7, PSMB3, PKP3, SDHC, IRF8, DDX21, VANGL1, IMPDH1, SLC26A3, NOP58, AK4, MXRA5, IK, STT3A,
ENC1, ACIN1, PREP, DAO, MTIF2, HTRA1, IGFBP2, NAV2, KRT6A, COL3A1, HDGF, LIME1, ZNF134, P4HA1, U2SURP, CSNK1A1, FSCN1, FYN, HMOX1, ELF4, TRHR, KCNA5, CD83, SELENOW, MMP9,
UBE2I, ALYREF, NCOA6, SFN, GIPC1, SLC20A1, GPR107, COL1A1, PFKFB2, TPCN2, TSPAN1, MPG, VCAN, PIGC, NDUFS5, BIRC5, TMBIM6, GYS1, CHST15, APP, UBE2S, PDK1, COL6A1, RETSAT, PCP4L1,
MYBL2, DAAM1, GMDS, SNRPE, TAGLN, BUB1B, GNAZ, TCEA1, MOCS1, ATP1B3, ANXA6, PRC1, IFITM1, TIA1, RNASET2, RPS29, TNPO1, CNPPD1, PADI1, CLMB, TMEM45A, RAB2A, CELSR3, LOXL2, S100A11,
RBMS1, INTS13, HNRNPH2, UGT1A1, TMSB10, WFS1, TK1, PPM1B, UBE2C, SEC23IP, OAS1, FAM162A, THBS2, GPRC5A, BMI1, PCSK6, RNF186, UBE2D2, PODXL, SLIRP, LARP1, NCOA3, LMO4, AIM2, MGAT2,
CMTM3, ATP8A1, FN1, SNRPA1, ADAM8, ITGB2, CFB, ABLIM2, NCBP1, IDH2, MMP11, CD2AP, MECOM, USP54, IGHG3, AHSA2P, ATP6AP1, RNASE1, CDH3, AGO4, ICMT, ST3GAL1, COL1A2, PRPS1, ARHGDIB,
ERH, C1S, ACTB, TK2, NSD2, CKS1B, FXYD3, IFI27, GRN, MGST1, AHSG, PPP2R5A, WFDC2

Set: 14767473-SuppTable1
Study: PMID:14767473
Link: http://genesigdb.org/genesigdb/signaturedetail.jsp?signatureId=14767473-SuppTable1
